GO term: phosphatidylinositol dephosphorylation
Species: Saccharomyces cerevisiae S288C
Database: Gene Ontology annotations
Description: The process of removing one or more phosphate groups from a phosphatidylinositol.
Identifier: GO:0046856
Synonyms: phosphoinositide dephosphorylation
Parent terms: is a phosphatidylinositol metabolic process; is a phospholipid dephosphorylation
Aspect: biological process
Evidence codes: IBA biological aspect of ancestor; IDA direct assay; IEA electronic annotation; IGI genetic interaction; IMP mutant phenotype

Genes annotated directly (10):
- FIG4 (phosphatidylinositol-3,5-bisphosphate 5-phosphatase): involved in, IGI with INP52 PMID:11950935; IGI with INP53 PMID:11950935; IDA PMID:14528018; IEA; 1 more
- INM1 (inositol monophosphate 1-phosphatase INM1): involved in, IEA
- INM2 (inositol monophosphate 1-phosphatase INM2): involved in, IEA
- INP51 (phosphoinositide 5-phosphatase INP51): involved in, IDA PMID:10224048; IMP PMID:9438131; IMP PMID:9560389; IEA
- INP52 (phosphatidylinositol-3-/phosphoinositide 5-phosphatase INP52): involved in, IDA PMID:10224048; IMP PMID:9438131; IEA
- INP53 (phosphatidylinositol-3-/phosphoinositide 5-phosphatase INP53): involved in, IDA PMID:10224048; IMP PMID:9438131; IEA
- INP54 (phosphoinositide 5-phosphatase INP54): involved in, IDA PMID:10660045; IEA
- MET22 (3'(2'),5'-bisphosphate nucleotidase): involved in, IEA
- SAC1 (phosphatidylinositol-3-phosphatase SAC1): involved in, IDA PMID:10625610; IGI with INP52 PMID:10625610; IGI with INP53 PMID:10625610; IMP PMID:10625610; 3 more
- YMR1 (phosphatidylinositol-3-phosphatase YMR1): involved in, IMP PMID:10900271; IGI with INP52 PMID:15169871; IMP PMID:15169871; IBA
